SigK-2 – Sporulation 6 iModulon
Bacillus subtilis 168, iModulonDB, dataset nicolas

Regulator: SigK
Function: Production of outermost spore coat and crust proteins, mother cell lysis
Category: Sporulation
Overlap with the known regulon: precision 56%, recall 30%
Method: independent component analysis of an RNA expression compendium
Expression variance explained: 1.97%

Member genes:
- yclG (BSU_03680): unknown [Cell wall/membrane/envelope biogenesis]
- yczM (BSU_03788): unknown
- yczN (BSU_03789): unknown
- ydzH (BSU_05520): unknown
- S192 (new_599344_599505_c): intergenic region
- S193 (new_599509_599874_c): 3'UTR of ydzR
- ydzR (BSU_05529): unknown
- S251 (new_798340_798468): 5'UTR of yfnH
- yfnH (BSU_07270): unknown [Translation, ribosomal structure and biogenesis]
- yfnG (BSU_07280): unknown [Cell wall/membrane/envelope biogenesis]
- yfnF (BSU_07290): unknown [Cell wall/membrane/envelope biogenesis]
- yfnE (BSU_07300): unknown [Function unknown]
- yfnD (BSU_07310): unknown [Cell wall/membrane/envelope biogenesis]
- ygaK (BSU_08800): unknown [Energy production and conversion]
- S314 (new_975132_975230): 5'UTR of yhbH
- yhcO (BSU_09165): unknown [Function unknown]
- sscA (BSU_09958): small spore protein
- S347 (new_1071489_1071740): 3'UTR of sscA
- S359 (new_1094366_1094987_c): independent transcript
- yjaU (BSU_11280): unknown [Lipid transport and metabolism]
- yjzB (BSU_11320): spore coat protein [Function unknown]
- cotX (BSU_11760): spore crust protein (insoluble fraction) [Function unknown]
- S421 (new_1251175_1251272_c): intergenic region
- cotW (BSU_11770): spore crust protein (insoluble fraction) [Function unknown]
- cotV (BSU_11780): spore crust protein (insoluble fraction) [Function unknown]
- S423 (new_1252566_1252752): independent transcript
- yjcZ (BSU_11809): unknown
- S424 (new_1253253_1253384): intergenic region
- spoVIF (BSU_11810): unknown [Function unknown]
- S471 (new_1385938_1386023_c): intergenic region
- ispA (BSU_13190): intracellular serine protease [Post-translational modification, protein turnover, and chaperones]
- S472 (new_1386984_1387035_c): 5'UTR of ispA
- ykvP (BSU_13780): unknown [Cell wall/membrane/envelope biogenesis]
- ykzQ (BSU_13789): unknown
- S497 (new_1445542_1445637): intergenic region
- ykvQ (BSU_13790): unknown [Carbohydrate transport and metabolism]
- ykzR (BSU_13799): unknown
- S512 (new_1483539_1483640): independent transcript
- csfG (new_1569226_1569349_c): independent transcript
- S598 (new_1744297_1744366): 5'UTR of spoVFA
- aprX (BSU_17260): intracellular alkaline serine protease [Post-translational modification, protein turnover, and chaperones]
- S622 (new_1872092_1872751_c): 3'UTR of cwlC
- cwlC (BSU_17410): N-acetylmuramoyl-L-alanine amidase [Cell wall/membrane/envelope biogenesis]
- cotU (BSU_17670): outer spore coat protein
- cotC (BSU_17700): spore coat protein (outer)
- S665 (new_1925528_1925637): independent transcript
- S729 (new_2084124_2084188): 5'UTR of yobW
- yobW (BSU_19110): unknown [Function unknown]
- yodH (BSU_19600): unknown [Secondary metabolite biosynthesis, transport, and catabolism]
- yodI (BSU_19610): unknown [Function unknown]
- S757 (new_2137815_2138036_c): intergenic region
- yodN (BSU_19670): unknown [Function unknown]
- cgeD (BSU_19760): unknown [Cell wall/membrane/envelope biogenesis]
- cgeC (BSU_19770): unknown [Function unknown]
- cgeA (BSU_19780): spore crust protein [Function unknown]
- cgeB (BSU_19790): unknown [Function unknown]
- yodU (BSU_19810): UDP-NAcGlcA inverting 4,6-dehydratase (N-terminal part)
- yosA (BSU_20190): unknown
- S771 (new_2169927_2169994): 3'UTR of yosA
- ypqP (BSU_21670): unknown
- ypzD (BSU_23350): unknown
- cwlH (BSU_25710): N-acetylmuramoyl-L-alanine amidase
- S1009 (new_2740743_2740894): independent transcript
- S1010 (new_2740896_2741093): 3' of S1009
- S1075 (new_2904537_2904679_c): intergenic region
- gerE (BSU_28410): transcriptional regulator (LuxR-FixJ family) [Transcription]
- sspA (BSU_29570): small acid-soluble spore protein (major alpha-type SASP)
- S1170 (new_3135504_3135638_c): 5'UTR of mutTA
- ytkC (BSU_30640): unknown [Function unknown]
- cotI (BSU_30920): outer spore coat protein [Function unknown]
- S1206 (new_3232483_3234571_c): 5' of S1206
- S1223 (new_3265241_3265327_c): 5'UTR of yueE
- yuzJ (BSU_32469): unknown
- S1252 (new_3335546_3335614): 3'UTR of yuzJ
- sspG (BSU_32640): small acid-soluble spore protein (minor)
- yurS (BSU_32650): sporulation protein [Function unknown]
- S1316 (new_3542806_3542942_c): 3'UTR of cotQ
- cotR (BSU_34530): outer spore coat lipolytic enzyme [Function unknown]
- S1317 (new_3545605_3545858): 3'UTR of cotR
- S1385 (new_3712484_3712616): 5'UTR of ywrK
- ywrK (BSU_36030): unknown
- cotG (BSU_36070): spore coat protein
- S1388 (new_3717709_3717906_c): independent transcript
- S1449 (new_3842651_3843000_c): 3'UTR of ywhL
- ywhL (BSU_37440): unknown
- ywhK (BSU_37450): unknown
- spsL (BSU_37810): dTDP -4-dehydrorhamnose-3,5-epimerase [Cell wall/membrane/envelope biogenesis]
- spsK (BSU_37820): dTDP-4-dehydrorhamnose reductase [Cell wall/membrane/envelope biogenesis]
- spsJ (BSU_37830): dTDP -glucose-4,6-dehydratase [Cell wall/membrane/envelope biogenesis]
- spsI (BSU_37840): glucose-1-phosphate thymidylyltransferase [Cell wall/membrane/envelope biogenesis]
- spsG (BSU_37850): unknown [Cell wall/membrane/envelope biogenesis]
- spsF (BSU_37860): unknown [Cell wall/membrane/envelope biogenesis]
- spsE (BSU_37870): unknown [Cell wall/membrane/envelope biogenesis]
- spsD (BSU_37880): unknown [Transcription]
- spsC (BSU_37890): aminotransferase [Amino acid transport and metabolism]
- spsB (BSU_37900): unknown [Cell wall/membrane/envelope biogenesis]
- spsA (BSU_37910): nucleotide-sugar-dependent glycosyltransferase [Cell wall/membrane/envelope biogenesis]
